Gene set: mapk8ip1
Species: Homo sapiens
Database: Harmonizome dataset GeneRIF Biological Term Annotations
Description: mitogen-activated protein kinase 8 interacting protein 1. This gene encodes a regulator of the pancreatic beta-cell function. It is highly similar to JIP-1, a mouse protein known to be a regulator of c-Jun amino-terminal kinase (Mapk8). This protein has been shown to prevent MAPK8 mediated activation of transcription factors, and to decrease IL-1 beta and MAP kinase kinase 1 (MEKK1) induced apoptosis in pancreatic beta cells. This protein also functions as a DNA-binding transactivator of the glucose transporter GLUT2. RE1-silencing transcription factor (REST) is reported to repress the expression of this gene in insulin-secreting beta cells. This gene is found to be mutated in a type 2 diabetes family, and thus is thought to be a susceptibility gene for type 2 diabetes. [provided by RefSeq, May 2011] (NCBI Entrez Gene Database, 9479)
Set type: biological term
Association: gene-biological term associations from literature-supported statements describing functions of genes
Measurement: association by literature curation

Genes (2):
- LRP8 (LDL receptor related protein 8)
- MAPK8IP1 (mitogen-activated protein kinase 8 interacting protein 1)
